microRNA set: mitotic chromosome condensation
Species: Homo sapiens
Database: miEAA, miRPathDB GO Biological process mature

microRNAs (1):
hsa-miR-193b-3p
